Organism: Saccharomyces cerevisiae S288C
Source: Saccharomyces Genome Database phenotype annotations

Genes whose perturbation gives this phenotype (220):
- DOA4: null, homozygous diploid, systematic mutation set PMID:16879425; null, systematic mutation set PMID:19638689
- JNM1: null, homozygous diploid, systematic mutation set PMID:16879425
- PEX6 (AAA family ATPase peroxin 6): null, systematic mutation set PMID:19638689
- MFT1: null, homozygous diploid, systematic mutation set PMID:16879425; null, systematic mutation set PMID:19638689
- STP22: null, homozygous diploid, systematic mutation set PMID:16879425; null, systematic mutation set PMID:19638689
- BUB1: null, systematic mutation set PMID:19638689
- IES6 (Ies6p): null, homozygous diploid, systematic mutation set PMID:16879425
- ANP1: null, systematic mutation set PMID:19638689
- MNN11: null, systematic mutation set PMID:19638689
- END3: null, systematic mutation set PMID:19638689
- ECM33: null, systematic mutation set PMID:19638689
- SNF6: null, systematic mutation set PMID:19638689
- TRP1: null, homozygous diploid, systematic mutation set PMID:16879425
- SRV2 (adenylate cyclase-binding protein): null, systematic mutation set PMID:19638689
- VMA7: null, systematic mutation set PMID:19638689
- NUP120: null, systematic mutation set PMID:19638689
- ALG6: null, homozygous diploid, systematic mutation set PMID:16879425
- SNF8 (ESCRT-II subunit protein SNF8): null, homozygous diploid, systematic mutation set PMID:16879425
- IKI3: null, homozygous diploid, systematic mutation set PMID:16879425
- VPS25: null, systematic mutation set PMID:19638689
- AIM26: null, homozygous diploid, systematic mutation set PMID:16879425; null, systematic mutation set PMID:19638689
- BUL1: null, homozygous diploid, systematic mutation set PMID:16879425
- RPL20A: null, homozygous diploid, systematic mutation set PMID:16879425
- SNF1 (AMP-activated serine/threonine-protein kinase catalytic subunit SNF1): null, systematic mutation set PMID:19638689
- YKL118W: null, homozygous diploid, systematic mutation set PMID:16879425
- GET2: null, homozygous diploid, systematic mutation set PMID:16879425
- FAB1: null, homozygous diploid, systematic mutation set PMID:16879425; null, systematic mutation set PMID:19638689
- TRF5: null, homozygous diploid, systematic mutation set PMID:16879425
- NSR1: null, systematic mutation set PMID:19638689
- FIG4: null, homozygous diploid, systematic mutation set PMID:16879425
- VMA6: null, homozygous diploid, systematic mutation set PMID:16879425; null, systematic mutation set PMID:19638689
- TRM9 (tRNA (carboxymethyluridine(34)-5-O)-methyltransferase): null, homozygous diploid, systematic mutation set PMID:16879425
- SLT2: null, homozygous diploid, systematic mutation set PMID:16879425; null, systematic mutation set PMID:19638689
- GIS3: null, systematic mutation set PMID:19638689
- ERG24: null, systematic mutation set PMID:19638689
- VPS28: null, homozygous diploid, systematic mutation set PMID:16879425
- DDI2: null, systematic mutation set PMID:19638689
- PRO1: null, homozygous diploid, systematic mutation set PMID:16879425
- SHP1: null, homozygous diploid, systematic mutation set PMID:16879425
- WSC2: null, homozygous diploid, systematic mutation set PMID:16879425
- UBP5: null, systematic mutation set PMID:19638689
- SOD2: null, homozygous diploid, systematic mutation set PMID:16879425
- VPS16: null, systematic mutation set PMID:19638689
- SLA1: null, systematic mutation set PMID:19638689
- BCK1: null, homozygous diploid, systematic mutation set PMID:16879425
- RPB4: null, systematic mutation set PMID:19638689
- GIM4: null, homozygous diploid, systematic mutation set PMID:16879425
- YDR008C: null, homozygous diploid, systematic mutation set PMID:16879425
- SWI3: null, homozygous diploid, systematic mutation set PMID:16879425
- EMI1 (Emi1p): null, systematic mutation set PMID:19638689
- CIK1: null, systematic mutation set PMID:19638689
- YME1: null, systematic mutation set PMID:19638689
- SAM37: null, homozygous diploid, systematic mutation set PMID:16879425
- BRO1: null, homozygous diploid, systematic mutation set PMID:16879425; null, systematic mutation set PMID:19638689
- PFK2: null, systematic mutation set PMID:19638689
- PIB2: null, systematic mutation set PMID:19638689
- LDB7: null, homozygous diploid, systematic mutation set PMID:16879425; null, systematic mutation set PMID:19638689
- SIN3: null, systematic mutation set PMID:19638689
- SLA2 (Sla2p): null, systematic mutation set PMID:19638689
- SAC1 (phosphatidylinositol-3-phosphatase SAC1): null, homozygous diploid, systematic mutation set PMID:16879425
- YPL073C: null, systematic mutation set PMID:19638689
- VAC14: null, homozygous diploid, systematic mutation set PMID:16879425
- RAS2: null, homozygous diploid, systematic mutation set PMID:16879425
- YHI9 (Yhi9p): null, systematic mutation set PMID:19638689
- MIC60 (Mic60p): null, systematic mutation set PMID:19638689
- THP2: null, homozygous diploid, systematic mutation set PMID:16879425
- ERG6 (sterol 24-C-methyltransferase): null, homozygous diploid, systematic mutation set PMID:16879425
- AIM34: null, homozygous diploid, systematic mutation set PMID:16879425
- YML094C-A: null, homozygous diploid, systematic mutation set PMID:16879425
- HNT3: null, homozygous diploid, systematic mutation set PMID:16879425
- VMA22: null, systematic mutation set PMID:19638689
- SNT309: null, homozygous diploid, systematic mutation set PMID:16879425
- DOA1: null, systematic mutation set PMID:19638689
- HXT4 (hexose transporter HXT4): null, systematic mutation set PMID:19638689
- TPS2: null, systematic mutation set PMID:19638689
- TRP4: null, homozygous diploid, systematic mutation set PMID:16879425
- KCS1: null, systematic mutation set PMID:19638689
- ACF2: null, systematic mutation set PMID:19638689
- VMA1: null, homozygous diploid, systematic mutation set PMID:16879425; null, systematic mutation set PMID:19638689
- YOR331C: null, systematic mutation set PMID:19638689
- SPC72: null, systematic mutation set PMID:19638689
- PEP12: null, systematic mutation set PMID:19638689
- HTL1: null, homozygous diploid, systematic mutation set PMID:16879425
- PTC1: null, systematic mutation set PMID:19638689
- TYR1 (prephenate dehydrogenase (NADP(+))): null, systematic mutation set PMID:19638689
- FEN2: null, homozygous diploid, systematic mutation set PMID:16879425
- VPS20: null, homozygous diploid, systematic mutation set PMID:16879425
- MID2: null, homozygous diploid, systematic mutation set PMID:16879425
- RPD3 (histone deacetylase RPD3): null, systematic mutation set PMID:19638689
- VMA3: null, homozygous diploid, systematic mutation set PMID:16879425; null, systematic mutation set PMID:26994074
- TPM1: null, homozygous diploid, systematic mutation set PMID:16879425; null, systematic mutation set PMID:19638689
- YKE2: null, systematic mutation set PMID:19638689
- MRPL11 (mitochondrial 54S ribosomal protein uL10m MRPL11): null, systematic mutation set PMID:19638689
- SHE1: null, homozygous diploid, systematic mutation set PMID:16879425; null, systematic mutation set PMID:19638689
- SMI1: null, homozygous diploid, systematic mutation set PMID:16879425
- JIP3: null, homozygous diploid, systematic mutation set PMID:16879425
- RPS6A: null, homozygous diploid, systematic mutation set PMID:16879425
- YOR364W: null, systematic mutation set PMID:19638689
- RSC2: null, systematic mutation set PMID:19638689
- SLG1: null, homozygous diploid, systematic mutation set PMID:16879425
- MDM10: null, systematic mutation set PMID:19638689
- SOD1: null, systematic mutation set PMID:19638689; null, systematic mutation set PMID:26994074
- BNI1: null, homozygous diploid, systematic mutation set PMID:16879425
- APN1: null, homozygous diploid, systematic mutation set PMID:16879425
- TIM13: null, systematic mutation set PMID:19638689
- VMA2 (H(+)-transporting V1 sector ATPase subunit B): null, homozygous diploid, systematic mutation set PMID:16879425; null, systematic mutation set PMID:19638689; null, systematic mutation set PMID:26994074
- SAC6: null, homozygous diploid, systematic mutation set PMID:16879425
- CHO2: null, systematic mutation set PMID:19638689
- ELP4: null, homozygous diploid, systematic mutation set PMID:16879425
- POL32 (DNA polymerase delta subunit POL32): null, homozygous diploid, systematic mutation set PMID:16879425
- ELP2: null, homozygous diploid, systematic mutation set PMID:16879425; null, systematic mutation set PMID:19638689
- MCK1: null, systematic mutation set PMID:19638689
- ARG82: null, homozygous diploid, systematic mutation set PMID:16879425
- UME6: null, homozygous diploid, systematic mutation set PMID:16879425
- MCY1: null, systematic mutation set PMID:19638689
- ARP5: null, systematic mutation set PMID:19638689
- GUP1: null, homozygous diploid, systematic mutation set PMID:16879425
- NUM1: null, systematic mutation set PMID:19638689
- RPL23A: null, systematic mutation set PMID:19638689
- ARD1: null, homozygous diploid, systematic mutation set PMID:16879425
- PMT2: null, homozygous diploid, systematic mutation set PMID:16879425
- REF2: null, systematic mutation set PMID:19638689
- IRC25: null, systematic mutation set PMID:19638689
- KTI12: null, homozygous diploid, systematic mutation set PMID:16879425; null, systematic mutation set PMID:19638689
- GAS1: null, homozygous diploid, systematic mutation set PMID:16879425; null, systematic mutation set PMID:19638689
- PAF1: null, homozygous diploid, systematic mutation set PMID:16879425
- CTK3: null, systematic mutation set PMID:19638689
- LIP5: null, systematic mutation set PMID:19638689
- FYV8: null, homozygous diploid, systematic mutation set PMID:16879425
- FPS1: null, homozygous diploid, systematic mutation set PMID:16879425; null, systematic mutation set PMID:19638689
- VMA8: null, homozygous diploid, systematic mutation set PMID:16879425; null, systematic mutation set PMID:19638689
- VMA9: null, homozygous diploid, systematic mutation set PMID:16879425
- ARO2 (bifunctional chorismate synthase/riboflavin reductase): null, systematic mutation set PMID:19638689
- FZO1: null, homozygous diploid, systematic mutation set PMID:16879425
- RPL13B: null, homozygous diploid, systematic mutation set PMID:16879425
- ALD6: null, systematic mutation set PMID:19638689
- HOC1 (alpha-1,6-mannosyltransferase): null, homozygous diploid, systematic mutation set PMID:16879425
- CNM67: null, homozygous diploid, systematic mutation set PMID:16879425
- UMP1: null, homozygous diploid, systematic mutation set PMID:16879425
- OCH1 (initiation-specific alpha-1,6-mannosyltransferase): null, systematic mutation set PMID:19638689
- STO1: null, systematic mutation set PMID:19638689
- VPS45: null, systematic mutation set PMID:19638689
- NCL1: null, homozygous diploid, systematic mutation set PMID:16879425
- CDC10: null, systematic mutation set PMID:19638689
- WHI3: null, homozygous diploid, systematic mutation set PMID:16879425
- RPS26B: null, systematic mutation set PMID:19638689
- ARO1: null, systematic mutation set PMID:19638689
- TAF14: null, homozygous diploid, systematic mutation set PMID:16879425
- PET494 (Pet494p): null, systematic mutation set PMID:19638689
- SHY1: null, systematic mutation set PMID:19638689
- OPI8: null, systematic mutation set PMID:19638689
- GND1: null, homozygous diploid, systematic mutation set PMID:16879425
- SOP4 (Sop4p): null, homozygous diploid, systematic mutation set PMID:16879425
- GRR1: null, homozygous diploid, systematic mutation set PMID:16879425
- SEC66: null, systematic mutation set PMID:19638689
- CTF4: null, homozygous diploid, systematic mutation set PMID:16879425
- ASC1: null, homozygous diploid, systematic mutation set PMID:16879425
- RPA12: null, systematic mutation set PMID:19638689
- CLN3: null, homozygous diploid, systematic mutation set PMID:16879425
- AFT1: null, systematic mutation set PMID:19638689
- ALF1: null, systematic mutation set PMID:19638689
- SEC28: null, systematic mutation set PMID:19638689
- VMA21 (Vma21p): null, homozygous diploid, systematic mutation set PMID:16879425
- CDS1: null, homozygous diploid, systematic mutation set PMID:16879425
- NKP2: null, homozygous diploid, systematic mutation set PMID:16879425
- PAT1: null, homozygous diploid, systematic mutation set PMID:16879425
- GIM5: null, systematic mutation set PMID:19638689
- SCP160: null, systematic mutation set PMID:19638689
- ELM1: null, homozygous diploid, systematic mutation set PMID:16879425
- VMA16: null, homozygous diploid, systematic mutation set PMID:16879425; null, systematic mutation set PMID:19638689
- TOM1: null, systematic mutation set PMID:19638689
- BUD27: null, systematic mutation set PMID:19638689
- UBI4: null, systematic mutation set PMID:19638689
- PIM1: null, homozygous diploid, systematic mutation set PMID:16879425; null, systematic mutation set PMID:19638689
- ELP3: null, systematic mutation set PMID:19638689
- VMA13: null, homozygous diploid, systematic mutation set PMID:16879425
- YDJ1: null, systematic mutation set PMID:19638689
- MEH1: null, homozygous diploid, systematic mutation set PMID:16879425
- VMA4: null, homozygous diploid, systematic mutation set PMID:16879425
- SSD1: null, homozygous diploid, systematic mutation set PMID:16879425; null, systematic mutation set PMID:19638689
- IBA57: null, systematic mutation set PMID:19638689
- NAT3 (peptide alpha-N-acetyltransferase complex B subunit NAT3): null, homozygous diploid, systematic mutation set PMID:16879425
- YGR026W (uncharacterized protein): null, systematic mutation set PMID:19638689
- VPS54: null, homozygous diploid, systematic mutation set PMID:16879425
- YPL102C: null, homozygous diploid, systematic mutation set PMID:16879425
- RPA49: null, systematic mutation set PMID:19638689
- TSR2: null, homozygous diploid, systematic mutation set PMID:16879425
- RVS161: null, systematic mutation set PMID:19638689
- LOA1: null, homozygous diploid, systematic mutation set PMID:16879425
- RAD6: null, homozygous diploid, systematic mutation set PMID:16879425
- PRE9 (proteasome core particle subunit alpha 3): null, homozygous diploid, systematic mutation set PMID:16879425; null, systematic mutation set PMID:19638689
- STE3: null, systematic mutation set PMID:19638689
- LHS1: null, homozygous diploid, systematic mutation set PMID:16879425
- RAM1 (protein farnesyltransferase): null, systematic mutation set PMID:19638689
- XRN1: null, systematic mutation set PMID:19638689
- SHS1: null, homozygous diploid, systematic mutation set PMID:16879425
- PFD1: null, homozygous diploid, systematic mutation set PMID:16879425
- RPB9: null, homozygous diploid, systematic mutation set PMID:16879425; null, systematic mutation set PMID:19638689
- YND1: null, homozygous diploid, systematic mutation set PMID:16879425
- GLR1: null, systematic mutation set PMID:19638689
- IRC15: null, systematic mutation set PMID:19638689
- BEM4: null, systematic mutation set PMID:19638689
- VPS65: null, systematic mutation set PMID:19638689
- BFR1: null, homozygous diploid, systematic mutation set PMID:16879425
- EOS1: null, homozygous diploid, systematic mutation set PMID:16879425
- YDR149C: null, homozygous diploid, systematic mutation set PMID:16879425; null, systematic mutation set PMID:19638689
- YAP3: null, homozygous diploid, systematic mutation set PMID:16879425
- GPB2 (Gpb2p): null, systematic mutation set PMID:19638689
- BIK1: null, homozygous diploid, systematic mutation set PMID:16879425
- SNF7: null, homozygous diploid, systematic mutation set PMID:16879425; null, systematic mutation set PMID:19638689
- CCS1 (copper chaperone CCS1): null, systematic mutation set PMID:19638689
- ELP6: null, homozygous diploid, systematic mutation set PMID:16879425
- ERG2 (C-8 sterol isomerase ERG2): null, systematic mutation set PMID:19638689
- NBP2: null, systematic mutation set PMID:19638689
- VPH2: null, homozygous diploid, systematic mutation set PMID:16879425
- IDP1: null, homozygous diploid, systematic mutation set PMID:16879425
- FYV6 (Fyv6p): null, homozygous diploid, systematic mutation set PMID:16879425
- AKR1: null, homozygous diploid, systematic mutation set PMID:16879425; null, systematic mutation set PMID:19638689
- SIT4: null, systematic mutation set PMID:19638689
- SHE4: null, homozygous diploid, systematic mutation set PMID:16879425; null, systematic mutation set PMID:19638689

Phenotype: resistance to chemicals: decreased (propan-1-ol)
Parent terms: is a resistance to chemicals: decreased
